Bilateral frontoparietal polymicrogyria
Homo sapiens, Orphanet rare diseases and associated genes

Bilateral frontoparietal polymicrogyria (BFPP) is a sub-type of polymicrogyria (PMG), a cerebral cortical malformation characterized by excessive cortical folding and abnormal cortical layering, that involves the frontoparietal region of the brain and that presents with hypotonia, developmental delay, moderate to severe intellectual disability, pyramidal signs, epileptic seizures, non progressive cerebellar ataxia, dysconjugate gaze and/or strabismus.

Identifier: ORPHA:101070
Parent terms: is a Bilateral polymicrogyria

Associated genes (1):
- ADGRG1 (adhesion G protein-coupled receptor G1): disease-causing germline mutation(s), PMID:21349848
